Organism: Homo sapiens
Source: Enrichr library DSigDB
Set type: genes related to a drug: targets, kinase assay hits, perturbation signatures and literature links
Resource: http://tanlab.ucdenver.edu/DSigDB/DSigDBv1.0/

Genes (13):
- ALDH1A1 (aldehyde dehydrogenase 1 family member A1)
- AR (androgen receptor)
- CAT (catalase)
- ESR1 (estrogen receptor 1)
- ESR2 (estrogen receptor 2)
- HRAS (HRas proto-oncogene, GTPase)
- HSD17B10 (hydroxysteroid 17-beta dehydrogenase 10)
- NFE2L2 (NFE2 like bZIP transcription factor 2)
- NR1I2 (nuclear receptor subfamily 1 group I member 2)
- PGR (progesterone receptor)
- PPARG (peroxisome proliferator activated receptor gamma)
- RXRA (retinoid X receptor alpha)
- TP53 (tumor protein p53)

Set: 2-Phenylphenol CTD 00000139
